pseudouridine kinase activity
Schizosaccharomyces pombe, Gene Ontology annotations

Catalysis of the reaction: ATP + pseudouridine = ADP + 2 H+ + pseudouridine 5'-phosphate.

Identifier: GO:0050225
Parent terms: is a kinase activity; is a phosphotransferase activity, alcohol group as acceptor
Aspect: molecular function
Evidence codes: IEA electronic annotation; ISS sequence or structural similarity

Genes annotated directly (1):
- SPOM_SPBC1861.05 (carbohydrate kinase): enables, IEA; ISS
